microRNA set: NONHSAG037589
Species: Homo sapiens
Database: miEAA, NPInter mature

microRNAs (16):
- hsa-miR-138-2-3p
- hsa-miR-142-3p
- hsa-miR-145-3p
- hsa-miR-147b-3p
- hsa-miR-152-3p
- hsa-miR-199a-5p
- hsa-miR-199b-5p
- hsa-miR-302d-3p
- hsa-miR-370-3p
- hsa-miR-376c-3p
- hsa-miR-506-3p
- hsa-miR-5195-3p
- hsa-miR-520f-3p
- hsa-miR-532-3p
- hsa-miR-5590-3p
- hsa-miR-6893-3p
